Organism: Homo sapiens
Source: Enrichr library GO Cellular Component 2026
Set type: genes annotated to a Gene Ontology cellular component
Resource: http://www.geneontology.org/

Genes (136):
ACP1, ADCY3, AJAP1, AKAP5, ALOX15, ANK1, AP2A1, AP2A2, AP2B1, AP2M1, AP2S1, BAIAP2, BIRC2, C2CD2L, CACNB4, CARMIL2, CDH1, CDK16, CHMP4A, CHMP4B, CHMP4C, CHMP7, CHUK, CYLD, CYTH1,
DIABLO, DLG1, DNAJA3, DSG1, EFCAB7, EPN3, ESYT2, ESYT3, FADD, FARP1, FER, FERMT2, FES, G6PD, GEM, GM2A, GNA11, GNA12, GNA13, GNAI1, GNAI2, GNAI3, GNAL, GNAO1, GNAQ,
GNAS, HCK, HTRA2, IKBKB, IQGAP1, JAK1, JAK2, JAK3, JUP, KCNAB1, KCNAB2, KCNIP1, KRAS, LDLRAP1, LILRB4, LITAF, LYN, MAP2K2, MCF2L, MIEN1, MYD88, MYH9, MYZAP, NCF1, NLRP10,
NPHS2, OSBPL2, PALM, PGM5, PITPNM2, PKP4, PLCD1, PLCD3, PLCD4, PLEKHA4, PPP3CA, PRMT8, PTEN, PTP4A1, PTPN22, PTPN3, PTPN4, PTPN7, PTPRC, RAB21, RACGAP1, RASA3, RASGRP4, RGS1, RGS13,
RGS16, RGS17, RGS18, RGS19, RGS2, RGS20, RGS21, RGS4, RGS5, RGS8, RHOA, RNF31, S100A6, SAMD10, SAMD12, SHROOM4, SNX18, SNX5, SOCS3, SPTA1, SPTB, STAC, STAC2, STAC3, SYAP1,
SYT6, TGM3, TH, TIRAP, TRADD, TRAF2, TRAF3, TRAF3IP2, TRAF5, TRAF6, TYK2

Set: Cytoplasmic Side of Plasma Membrane (GO:0009898)
